Organism: Homo sapiens
Source: Gene Ontology annotations
Aspect: biological process
Evidence codes: IBA biological aspect of ancestor; IDA direct assay; IMP mutant phenotype; TAS traceable author statement

Genes annotated directly (8):
- AIFM2 (AIF family member 2, ferroptosis suppressor): acts upstream of or within, IDA PMID:11980907 | involved in, IBA
- ATP2A1 (ATPase sarcoplasmic/endoplasmic reticulum Ca2+ transporting 1): involved in, IMP PMID:19061639
- BAX (BCL2 associated X, apoptosis regulator): involved in, IDA PMID:9843949
- BCL2L1 (BCL2 like 1): involved in, TAS PMID:9393856
- BID (BH3 interacting domain death agonist): involved in, TAS PMID:9727492; IBA
- HK2 (hexokinase 2): acts upstream of or within, IDA PMID:18350175
- HSPD1 (heat shock protein family D (Hsp60) member 1): involved in, IBA
- IFIT2 (interferon induced protein with tetratricopeptide repeats 2): involved in, TAS PMID:21190939

Further genes annotated to more specific terms (46):
ACAA2, ATF2, ATG3, BAK1, BBC3, BCL2, BCL2A1, BCL2L10, BCL2L2, BLOC1S2, BNIP3, BNIP3L, BOK, CAMK2A, CASP2, CCAR2, CLU, DNM1L, ERBB4, FIS1, FZD9, GGCT, MCL1, MIR17, MIR29A,
MIR29B1, MIR29C, MTRNR2L5, NAIF1, NOL3, NPTX1, PMAIP1, PPM1K, PRKN, PTPMT1, RHOT1, RHOT2, RTL10, SFN, SMAD3, SOD2, STPG1, THEM4, TIMM50, VDAC2, VPS35

GO term: apoptotic mitochondrial changes
The morphological and physiological alterations undergone by mitochondria during apoptosis.
Identifier: GO:0008637
Parent terms: is a mitochondrion organization; part of apoptotic process
Child terms with annotated genes: release of cytochrome c from mitochondria (20); release of matrix enzymes from mitochondria (1); mitochondrial fragmentation involved in apoptotic process (12); regulation of mitochondrial membrane permeability involved in apoptotic process (19)
